# Superior Vena Cava Syndrome

Organism: Homo sapiens
Source: Rat Genome Database disease ontology annotations
Evidence codes: EXP inferred from experiment

A condition that occurs when the obstruction of the thin-walled SUPERIOR VENA CAVA interrupts blood flow from the head, upper extremities, and thorax to the RIGHT ATRIUM. Obstruction can be caused by NEOPLASMS; THROMBOSIS; ANEURYSM; or external compression. The syndrome is characterized by swelling and/or CYANOSIS of the face, neck, and upper arms.

Genes annotated directly (1):
- PTHLH (parathyroid hormone like hormone): EXP from CTD PMID:12358896

Identifier: DOID:9000139
Synonyms: superior vena cava obstruction; superior vena cava thrombosis
Parent terms: is a vascular disease; is a syndrome
